lipid kinase activity
Gallus gallus, Gene Ontology annotations

Catalysis of the phosphorylation of a simple or complex lipid.

Identifier: GO:0001727
Parent terms: is a kinase activity
Child terms with annotated genes: ceramide kinase activity (2); ATP-dependent diacylglycerol kinase activity (11); sphingosine kinase activity (1); phosphatidylinositol kinase activity (21)
Aspect: molecular function
Evidence codes: IBA biological aspect of ancestor; IEA electronic annotation

Genes annotated directly (3):
- CERKL (ceramide kinase like): enables, IBA
- AGK (acylglycerol kinase): enables, IEA
- PIK3C2B (phosphatidylinositol-4-phosphate 3-kinase catalytic subunit type 2 beta): enables, IEA

Further genes annotated to more specific terms (32):
ATM, CERK, DGKA, DGKB, DGKD, DGKE, DGKG, DGKH, DGKI, DGKK, DGKQ, DGKZ, PI4K2A, PI4K2B, PI4KA, PI4KB, PIK3C2A, PIK3C2G, PIK3C3, PIK3CA, PIK3CB, PIK3CD, PIK3CG, PIK3R6, PIKFYVE,
PIP4K2A, PIP4K2B, PIP4K2C, PIP5K1A, PIP5K1B, PIP5K1C, SPHK1
